multiple cutaneous and mucosal venous malformations
Homo sapiens, DISEASES (Jensen lab), knowledge channel; confidence from 1 to 5

A vein disease that is characterized by multiple bluish cutaneous or mucosal venous lesions that has material basis in heterozygous mutation in the TEK gene on chromosome 9p21.

Identifier: DOID:0050792
Synonyms: cutaneomucosal venous malformation; mucocutaneous venous malformations; VMCM; VMCM1
Parent terms: is a autosomal dominant disease; is a arteriovenous malformation; is a skin disease; is a vein disease

Genes annotated directly (1):
- TEK (TEK receptor tyrosine kinase): confidence 5, MedlinePlus
